ZBTB45 (zinc finger and BTB domain containing 45)
Homo sapiens, ChEA3 tissue library, fibroblast

Content: genes co-expressed with the factor in samples of this tissue

Co-expressed genes (300):
HSF1, UBALD1, SORBS3, TMUB1, NPDC1, RAB11B, CORO1B, SDF4, EVA1B, MED16, PGLS, RNPEPL1, STUB1, ZNF865, SLC75A1, PLPPR2, CAPN1, TSC22D4, SCAF1, TMEM115, PPDPF, HSPB1, AKT1S1, GPAA1, LMF2,
ZNF358, MAP2K2, GNB2, RIN3, CPTP, EHD2, ZYX, PRR12, KLF16, INF2, FBXW5, GRINA, LZTS2, MAF1, SCYL1, CRAT, FPGS, DPP7, TBC1D17, MINK1, CCDC85B, ATP6V0C, TSPAN4, A4GALT, CLPTM1,
ISOC2, PNPLA6, TMEM184B, PLOD3, ZC3H3, TP53I13, CCDC124, PFN1, CLEC11A, ARHGDIA, RNH1, ZNF628, NUCB1, ERF, NR1H2, MRPL4, PDLIM7, STARD3, SIRT6, CCDC106, EFEMP2, RAB5C, AP2A1, PSKH1, DOHH,
RBM42, BTBD2, CHPF, HOMER3, TRADD, SLC2A4RG, ENG, MZT2B, TGFB1, EHD1, RIPOR1, CDC42EP1, USF2, PLXNB2, GPR137, CYB5R3, LRFN4, CDIPT, FAM234A, GRN, CD276, CHMP1A, TMEM240, MGAT4B, HGS,
KDELR1, VASN, TBC1D9B, RAB1B, CYBA, MAP7D1, MXRA8, PIP5K1C, FSCN1, WIZ, FASTK, MAP1LC3A, UBTD1, MGRN1, CIC, LOXL1, CD248, GIPC1, INTS1, RRAS, TMEM256-PLSCR3, TMEM250, SLC39A13, SHISA4, DAPK3,
VAT1, SCAND1, FZR1, DLGAP4, BSG, HMG20B, TSR3, ZSWIM9, BCAR1, ATP13A1, LMNA, MLLT1, IDUA, GPC1, CIZ1, SF3A2, ARL6IP4, PTOV1, REXO1, PTMS, VPS37C, NCOR2, FURIN, RELA, ARPC1B,
HM13, AGPAT2, IKBKG, TNFRSF1A, SHISA5, FBRS, ABCA2, MMP17, ZDHHC8, ZDHHC1, UBXN6, TFE3, CD151, PFKL, RNF167, MGAT1, ATN1, GNAI2, KIF1C, PPP6R1, PLEC, SNAPC2, NAPA, SYDE1, RNF126,
LRP10, DAP, MCRIP1, GAS2L1, STX5, PCDHGC3, CD81, ZNF598, CTXN1, ATP5F1D, ABCD1, SMPD1, RAVER1, FAM174C, NELFB, RARA, MPG, RTL8C, PCBP1, SGTA, ARAF, MED25, TMEM259, GLI4, SLC10A3,
MRGPRF, TRABD, KEAP1, SLC4A2, TMBIM1, EGLN2, ANAPC2, OSBPL5, TSSC4, DEXI, CHCHD10, MYO9B, AP2A2, CDC37, DVL1, EMILIN1, ZNF524, SLC52A2, MYDGF, GJD3, SF3B4, SRC, TTYH3, SCAMP4, MRPS34,
ATAD3A, CLIP2, CST3, KLC2, PPP1R9B, RNF25, TRAPPC1, SMARCB1, RFNG, PLD3, FLII, MAN2B1, CD99, PCOLCE, SHARPIN, CERCAM, SCARF2, TSPO, MAPK7, TRIP6, SLC38A10, PPP1R12C, JOSD2, FNDC4, TMEM129,
TICAM1, NECTIN2, FKBP8, TLE5, CDC42EP5, EML3, NHERF2, MRPL12, FXYD5, HDAC10, EVI5L, TMED9, PIGQ, PIK3R2, IMPDH1, RBCK1, C1orf122, DYRK1B, CNOT3, EMP3, CEP170B, SSBP4, ADAM15, PLXND1, TAF6,
TBL3, PLBD2, AP1S1, BCL9L, PPP1R14B, LRRC45, BAD, PLIN3, MIB2, URM1, SCO2, PRKCSH, USP20, P4HB, PRKACA, CRTAP, TOM1, SSH3, KCTD17, DRAP1, RAI1, CENPB, LTBP3, PIEZO1, BOK
